Organism: Homo sapiens
Source: Harmonizome dataset Pathway Commons Protein-Protein Interactions
Set type: interacting protein
Association: protein-protein associations from low-throughput or high-throughput protein-protein interaction data
Measurement: association by data aggregation

Genes (5):
- PPP2R1A (protein phosphatase 2 scaffold subunit Aalpha)
- MYC (MYC proto-oncogene, bHLH transcription factor)
- HNF4A (hepatocyte nuclear factor 4 alpha)
- MAX (MYC associated transcriptional regulator X)
- UBC (ubiquitin C)

Set: CLCN6
chloride channel, voltage-sensitive 6. This gene encodes a member of the voltage-dependent chloride channel protein family. Members of this family can function as either chloride channels or antiporters. This protein is primarily localized to late endosomes and functions as a chloride/proton antiporter. Alternate splicing results in both coding and non-coding variants. Additional alternately spliced variants have been described but their full-length structure is unknown. [provided by RefSeq, Mar 2012] (NCBI Entrez Gene Database, 1185)
Link: http://www.ncbi.nlm.nih.gov/gene/1185
